Organism: Homo sapiens
Source: Enrichr library DisGeNET
Set type: genes associated with a disease
Resource: https://www.disgenet.org

Genes (39):
APC, APP, ATM, AURKA, BARD1, BAX, BRAF, CA9, CASP1, CD44, CDH1, CDKN1B, CHEK2, COMT, CTNNA1, CYP17A1, CYP1A1, EPCAM, EPHX1, EXO1, FAN1, GALNT12, MLH1, MLH3, MSH2,
MSH3, MSH6, MUC1, MYH11, NFKBIZ, PALB2, PMS2, RNASEL, RPS20, SEMA4A, SMARCA4, TGFBR2, TP53, XRCC4

Gene set: Hereditary Nonpolyposis Colorectal Neoplasms
